# sphingolipid metabolic process (GO:0006665)

Organism: Danio rerio
Source: FishEnrichr library GO Biological Process GeneRIF Predicted zscore
Set type: genes predicted for the term from their co-expression with genes already linked to it

Genes (85):
vangl2, tcf3a, slc4a4a, rab11a, elavl1a, sae1, fzd7a, fbl, pard6gb, sec24d, krt8, dlc, akap12b, igf2bp1, alcamb, efnb2b, notch3, wee1, cyp2aa9, smo, chrd, grhl3, pcna, id1, cyp26b1,
slc16a1b, sox2, etv4, mych, gna13b, jdp2b, frem1b, prpf8, arf1, gspt1l, ror2, ajuba, akt2, wls, jun, nog2, gpc4, boc, slc43a1a, dusp6, wnt5b, rad21a, crabp2b, ism1, csad,
inppl1a, fabp7a, sfrp1a, fgfr1a, panx1a, ptbp1a, snai1a, slc1a2b, smarca4a, mttp, nucleolin, cad, lamb1a, heatr1, nolc1, sox19a, gli2b, foxa3, ephb4b, ackr3b, dvl2, tfap2a, mthfd1b, selenon, gata6,
amotl2a, ctnna1, carm1, ybx1, ftr82, yap1, klf17, grhl1, lama1, gja1b
